protein oxidation
Homo sapiens, Harmonizome dataset GO Biological Process Annotations 2023

The modification of a protein amino acid by oxidation. (Gene Ontology, GO_0018158)

Link: http://amigo.geneontology.org/amigo/term/GO_0018158
Set type: biological process
Association: gene-biological process associations from curated gene annotations
Measurement: association by literature curation

Genes (11):
- PRDX3 (peroxiredoxin 3)
- APOA2 (apolipoprotein A2)
- SUMF1 (sulfatase modifying factor 1)
- TMX3 (thioredoxin related transmembrane protein 3)
- LOXL3 (lysyl oxidase like 3)
- LOXL4 (lysyl oxidase like 4)
- CHCHD4 (coiled-coil-helix-coiled-coil-helix domain containing 4)
- LOX (lysyl oxidase)
- LOXL2 (lysyl oxidase like 2)
- APOA1 (apolipoprotein A1)
- LOXL1 (lysyl oxidase like 1)
